# Cowpox virus CrmD or CPXV221 protein (gene: CrmD)

Organism: Homo sapiens
Source: Enrichr library Virus-Host PPI P-HIPSTer 2020
Set type: human proteins that interact, or are predicted to interact, with a virus or viral protein
Resource: http://phipster.org/

Genes (48):
- YWHAQ (tyrosine 3-monooxygenase/tryptophan 5-monooxygenase activation protein theta)
- TNFSF11 (TNF superfamily member 11)
- TNFSF10 (TNF superfamily member 10)
- CCL16 (C-C motif chemokine ligand 16)
- SFN (stratifin)
- KIR3DS1 (killer cell immunoglobulin like receptor, three Ig domains and short cytoplasmic tail 1)
- BTLA (B and T lymphocyte associated)
- TNFSF14 (TNF superfamily member 14)
- CCL5 (C-C motif chemokine ligand 5)
- SRC (SRC proto-oncogene, non-receptor tyrosine kinase)
- YWHAB (tyrosine 3-monooxygenase/tryptophan 5-monooxygenase activation protein beta)
- STAT1 (signal transducer and activator of transcription 1)
- CCL11 (C-C motif chemokine ligand 11)
- CD40LG (CD40 ligand)
- YWHAH (tyrosine 3-monooxygenase/tryptophan 5-monooxygenase activation protein eta)
- TNF (tumor necrosis factor)
- LILRB2 (leukocyte immunoglobulin like receptor B2)
- VCAM1 (vascular cell adhesion molecule 1)
- CCL3 (C-C motif chemokine ligand 3)
- CCL4 (C-C motif chemokine ligand 4)
- LILRB1 (leukocyte immunoglobulin like receptor B1)
- YWHAE (tyrosine 3-monooxygenase/tryptophan 5-monooxygenase activation protein epsilon)
- CCL14 (C-C motif chemokine ligand 14)
- TNFSF4 (TNF superfamily member 4)
- CCL4L1 (C-C motif chemokine ligand 4 like 1)
- YWHAZ (tyrosine 3-monooxygenase/tryptophan 5-monooxygenase activation protein zeta)
- CCL7 (C-C motif chemokine ligand 7)
- ATM (ATM serine/threonine kinase)
- YWHAG (tyrosine 3-monooxygenase/tryptophan 5-monooxygenase activation protein gamma)
- CCL13 (C-C motif chemokine ligand 13)
- TNFSF15 (TNF superfamily member 15)
- BRCA1 (BRCA1 DNA repair associated)
- CX3CL1 (C-X3-C motif chemokine ligand 1)
- CXCL5 (C-X-C motif chemokine ligand 5)
- FASLG (Fas ligand)
- B2M (beta-2-microglobulin)
- TNFRSF1B (TNF receptor superfamily member 1B)
- CCL3L1 (C-C motif chemokine ligand 3 like 1)
- STAT3 (signal transducer and activator of transcription 3)
- GRB2 (growth factor receptor bound protein 2)
- CCL17 (C-C motif chemokine ligand 17)
- CCL24 (C-C motif chemokine ligand 24)
- CCL2 (C-C motif chemokine ligand 2)
- CD8A (CD8 subunit alpha)
- PFAS (phosphoribosylformylglycinamidine synthase)
- CCL22 (C-C motif chemokine ligand 22)
- CD70 (CD70 molecule)
- CCL8 (C-C motif chemokine ligand 8)
